microRNA set: FUS
Species: Homo sapiens
Database: miEAA, miRTarBase mature

microRNAs (56):
- hsa-miR-10a-5p
- hsa-miR-1255a
- hsa-miR-1255b-2-3p
- hsa-miR-1255b-5p
- hsa-miR-125b-5p
- hsa-miR-1260b
- hsa-miR-1285-3p
- hsa-miR-1296-5p
- hsa-miR-181b-5p
- hsa-miR-197-3p
- hsa-miR-214-5p
- hsa-miR-221-3p
- hsa-miR-3116
- hsa-miR-3130-5p
- hsa-miR-3187-5p
- hsa-miR-331-3p
- hsa-miR-340-3p
- hsa-miR-4252
- hsa-miR-4293
- hsa-miR-4432
- hsa-miR-4434
- hsa-miR-4482-5p
- hsa-miR-4516
- hsa-miR-451b
- hsa-miR-4522
- hsa-miR-4531
- hsa-miR-4537
- hsa-miR-455-3p
- hsa-miR-4684-5p
- hsa-miR-4696
- hsa-miR-4786-5p
- hsa-miR-4793-3p
- hsa-miR-4802-3p
- hsa-miR-508-5p
- hsa-miR-5189-5p
- hsa-miR-5703
- hsa-miR-612
- hsa-miR-615-3p
- hsa-miR-6499-3p
- hsa-miR-6510-3p
- hsa-miR-6512-3p
- hsa-miR-6514-3p
- hsa-miR-6516-5p
- hsa-miR-661
- hsa-miR-664a-3p
- hsa-miR-6720-5p
- hsa-miR-6744-5p
- hsa-miR-6771-3p
- hsa-miR-6807-5p
- hsa-miR-6811-3p
- hsa-miR-6827-3p
- hsa-miR-6849-3p
- hsa-miR-6860
- hsa-miR-766-3p
- hsa-miR-7703
- hsa-miR-939-3p
